Organism: Canis lupus familiaris
Source: Gene Ontology annotations
Aspect: molecular function
Evidence codes: IEA electronic annotation

Genes annotated directly (1):
- LOC479708: enables, IEA

GO term: tRNA-4-demethylwyosine synthase activity
Catalysis of the reaction: pyruvate + S-adenosyl-L-methionine + N1-methylguanine37 in tRNAPhe = L-methionine + 5'-deoxyadenosine + carbon dioxide + H2O + 4-demethylwyosine37 in tRNAPhe.
Identifier: GO:0102521
Parent terms: is a oxo-acid-lyase activity; is a catalytic activity, acting on a tRNA
